Relations of Homo sapiens GVQW3 in curated interaction databases, through Pathway Commons

GVQW3 interacts with CUL3 (BioGRID) [PMID 35563538]; KIF14 (BioGRID) [PMID 31586073].